Relations of Homo sapiens ZAP70 in curated interaction databases, through Pathway Commons

ZAP70 interacts with ABL1 (BioGRID/HPRD) [PMID 7760813]; ACP1 (BioGRID/HPRD) [PMID 11976341]; ANAPC11 (IntAct/BioGRID) [PMID 21988832]; APP (BioGRID) [PMID 21832049]; ASB3 (IntAct/BioGRID) [PMID 21988832]; BTF3 (BioGRID) [PMID 33644029]; CARD11 (HPRD) [PMID 12154360]; CBL (BIND/IntAct/DIP/BioGRID/HPRD) [PMID 8798643, 9407100, 9988730, 10078535, 10779765, 10966114 and 5 more]; CBLB (BioGRID/HPRD) [PMID 10074432, 21453975, 33848699]; CBLC (BioGRID) [PMID 22888118]; CD247 (BIND/IntAct/DIP/BioGRID/HPRD) [PMID 7509083, 7528772, 7737297, 8366117, 8647168, 8648092 and 16 more]; CD38 (BioGRID) [PMID 14523017]; CD3D (BioGRID) [PMID 8647168, 30863395]; CD3E (IntAct/BioGRID/HPRD) [PMID 7528772, 7761456, 8366117, 8647168, 8906806, 11855827]; CD3G (BioGRID) [PMID 8647168, 30863395]; CD4 (BioGRID) [PMID 7539035]; CD5 (BioGRID/HPRD) [PMID 9378960]; CD6 (IntAct) [PMID 24584089]; CD79B (HPRD) [PMID 12393534]; CMKLR2 (IntAct) [PMID 31585087]; CRK (BIND/IntAct/BioGRID/HPRD) [PMID 10419455, 16339550]; CRKL (BIND) [PMID 10419455, 12504004]; CSK (BioGRID) [PMID 8621646]; DAPK1 (IntAct/BioGRID) [PMID 29513927]; DBNL (BioGRID/HPRD) [PMID 14557276].
ZAP70 interacts with DDB1 (IntAct) [PMID 31585087]; DDX39A (BioGRID) [PMID 32393512]; DFFB (BIND) [PMID 15696170]; DUSP3 (HPRD) [PMID 12447358]; EGFR (IntAct/BioGRID) [PMID 16273093, 22973453, 24658140, 25402006, 31980649]; ERBB2 (BioGRID) [PMID 22973453]; ERBB3 (IntAct/BioGRID) [PMID 16273093, 22973453]; ERBB4 (BioGRID) [PMID 22973453]; FANCA (IntAct) [PMID 31585087]; FCGR3A (HPRD) [PMID 7819147]; FCRL3 (BioGRID/HPRD) [PMID 12051764]; FYN (BioGRID/HPRD) [PMID 7760813]; GAB2 (BioGRID/HPRD) [PMID 11572860]; GNB1 (IntAct) [PMID 31585087]; GRB2 (BioGRID/HPRD) [PMID 7629168, 7760813, 23267066]; GTF2H2 (IntAct) [PMID 31585087]; HAVCR2 (IntAct) [PMID 26492563]; HSP90AA1 (IntAct) [PMID 16888650]; HSPA4 (BioGRID) [PMID 16888650]; IFI35 (IntAct) [PMID 31585087]; IFNA1 (IntAct) [PMID 31585087]; IFNA13 (IntAct) [PMID 31585087]; IFNAR1 (HPRD) [PMID 9403695]; KCNJ15 (IntAct) [PMID 31585087]; KIT (IntAct/BioGRID) [PMID 24728074].
ZAP70 interacts with LAT (BioGRID/HPRD) [PMID 11368773, 12186560, 16906159, 23514740]; LAX1 (HPRD) [PMID 12359715]; LCK (IntAct/BioGRID/HPRD) [PMID 7539035, 7760813, 8798643, 9685404, 10318843, 10556826 and 2 more]; LCP2 (IntAct/BioGRID/HPRD) [PMID 8702662, 9047237, 12190313, 24584089]; LRRK2 (IntAct/BioGRID) [PMID 29513927]; MET (IntAct/BioGRID) [PMID 24728074]; MUC1 (HPRD) [PMID 14766232]; NDUFB8 (IntAct/BioGRID) [PMID 21988832]; NFAM1 (HPRD) [PMID 15143214]; NR0B2 (IntAct/BioGRID) [PMID 21988832]; PAG1 (BioGRID/HPRD) [PMID 10790433]; PEAR1 (BioGRID) [PMID 22993420]; PELI1 (BioGRID) [PMID 35058288]; PIK3R1 (BioGRID) [PMID 15536084]; PLCG1 (BioGRID/HPRD) [PMID 7629168, 8906806, 16467851]; PRLR (HPRD) [PMID 10221598]; PTK2B (HPRD) [PMID 10867021]; PTPN22 (IntAct/BioGRID/HPRD) [PMID 16461343]; PTPN3 (HPRD) [PMID 14672952]; PTPN6 (BioGRID/HPRD) [PMID 8638162]; PTPRC (HPRD) [PMID 7737297]; RAB8A (IntAct) [PMID 32227113]; RASA1 (BioGRID/HPRD) [PMID 7760813]; RHOH (BioGRID) [PMID 27574848]; RNF41 (BioGRID) [PMID 26390156].
ZAP70 interacts with RPS15 (IntAct) [PMID 31585087]; RPS7 (IntAct) [PMID 31585087]; SH2B3 (HPRD) [PMID 9169414]; SH3BP2 (BioGRID/HPRD) [PMID 9846481, 11390470]; SHB (BioGRID/HPRD) [PMID 12084069]; SHC1 (BIND/IntAct/BioGRID/HPRD) [PMID 8235613, 9685404, 15688026, 23267066]; SHC3 (BioGRID) [PMID 22242145]; SIT1 (BioGRID/HPRD) [PMID 10209036]; SLA (BioGRID/HPRD) [PMID 10449770]; SLA2 (BioGRID/HPRD) [PMID 11891219]; SLAMF6 (HPRD) [PMID 8756661]; SOS1 (HPRD) [PMID 7629168]; THEMIS (IntAct) [PMID 23460737]; TRBC1 (BioGRID) [PMID 30863395]; TRBC2 (BioGRID) [PMID 30863395]; TUBA1A (BioGRID) [PMID 8530437]; TUBA1B (BioGRID) [PMID 15084271]; TUBA4A (HPRD) [PMID 8530437]; TUBB (BioGRID/HPRD) [PMID 8530437]; TYROBP (BioGRID/HPRD) [PMID 9490415]; UBASH3A (BioGRID) [PMID 31659016]; UBE2D2 (IntAct/DIP) [PMID 22266821]; UBE2L3 (HPRD) [PMID 10966114]; USP12 (BioGRID) [PMID 26811477]; USP19 (HPRD) [PMID 12648457].
ZAP70 interacts with USP2 (BioGRID) [PMID 26936881]; VAV1 (IntAct/BioGRID/HPRD) [PMID 7798261, 8530437, 9151714, 10221598]; WIPF1 (HPRD) [PMID 12504004].
ZAP70 is in a complex with CRKL (CORUM) [PMID 12504004]; WAS (CORUM) [PMID 12504004]; WIPF1 (CORUM) [PMID 12504004].